Organism: Homo sapiens
Source: Enrichr library Virus-Host PPI P-HIPSTer 2020
Set type: human proteins that interact, or are predicted to interact, with a virus or viral protein
Resource: http://phipster.org/

Genes (16):
RBL2, GRB2, CTLA4, RB1, STAT1, IGSF9, VSTM2B, RBL1, MXRA8, VPREB3, TRGV3, STAT3, VHL, SIRPB2, SRC, CD8B

Gene list: Yaba-like disease virus 24L protein (gene: 24L)
